KIRREL1 (Homo sapiens): relations recorded in MSigDB transcription factor motif sets

KIRREL1 has its expression controlled by DBP; FOXA1; FOXO4; LEF1; SMAD3; SRY.